Organism: Homo sapiens
Source: Human Phenotype Ontology gene annotations

Genes with this phenotype in their diseases (1):
- GLI2 (GLI family zinc finger 2): postaxial polydactyly-anterior pituitary anomalies-facial dysmorphism syndrome (OMIM:615849, 1/1)

Genes in whose patients this phenotype was looked for and not seen (1):
- OTX2 : syndromic microphthalmia type 5 (OMIM:610125, 0/4)

Further genes annotated to more specific terms (5):
CPE, IGSF1, OTX2, POU1F1, TRHR

Phenotype: Abnormal TSH response to thyrotrophin-releasing hormone stimulation test
Thyrotrophin-releasing hormone (TRH) is a hypothalamic tripeptide synthesized by, stored within, and released from the hypothalamus. It stimulates the synthesis and release of thyroid-stimulating hormone (TSH) from the anterior pituitary gland. Following administration of exogenous TRH, a transient increase in serum TSH is expected. This term refers to an abnormal response in the TRH stimulation test.
Identifier: HP:0033080
Synonyms: Abnormal TSH response to TRH stimulation test
Parent terms: is a Abnormality of thyroid physiology
Child terms with annotated genes: Reduced TSH response to thyrotrophin-releasing hormone stimulation test (4); Diminished prolactin response to thyrotrophin-releasing hormone stimulation (1)
